PMC3238295__F5
Homo sapiens, Harmonizome dataset PFOCR Pathway Figure Associations 2023

Bridged pairs and shared edges between 2ROs in the apoptosis pathway (Pathway Figure Optical Character Recognition, )

Study: PMC3238295
Link: https://pfocr.wikipathways.org/figures/PMC3238295__F5.html
Set type: pathway

Genes (22):
BAD BAX BCL2 BCL2L1 BID BIK BMF BNIP3 BNIP3L CAD CASP1 CASP10 CASP3 CASP7 CASP8 CASP9 FADD HRK MEF2B NAIP PROKR1 XIAP
